Phenotype: abnormal paired-pulse inhibition
Species: Mus musculus
Database: Mouse Genome Informatics, Mammalian Phenotype annotations of single-gene genotypes
Description: any anomaly in the suppressive response of central synapses when activated twice in rapid succession
Identifier: MP:0004807
Synonyms: abnormal paired pulse depression; abnormal paired pulse inhibition; abnormal paired-pulse depression; abnormal PPD
Parent terms: is a abnormal synaptic transmission
Child terms with annotated genes: decreased paired-pulse inhibition (1)

Genes whose perturbation gives this phenotype (11):
- Rimbp2 (RIMS binding protein 2): Rimbp2<tm1.2Geno>/Rimbp2<tm1.2Geno> PMID:27671655
- n-TRtct5 (nuclear encoded tRNA arginine 5 (anticodon TCT)): n-TRtct5<m1J>/n-TRtct5<m1J> PMID:32853550; n-TRtct5<tm1.1Slac>/n-TRtct5<tm1.1Slac> PMID:32853550; n-TRtct5<tm2.1Slac>/n-TRtct5<tm2.1Slac> PMID:32853550
- Cm (coloboma deletion region): Cm/+ PMID:9132997
- Pcdh17 (protocadherin 17): Pcdh17<tm1.1Sia>/Pcdh17<tm1.1Sia> PMID:23684785
- Cacna1a (calcium channel, voltage-dependent, P/Q type, alpha 1A subunit): Cacna1a<tg>/Cacna1a<tg> PMID:12040045
- Shank3 (SH3 and multiple ankyrin repeat domains 3): Shank3<tm3.1Gfng>/Shank3<tm3.1Gfng> PMID:26687841; Shank3<tm4.1Gfng>/Shank3<tm4.1Gfng> PMID:26687841
- Cplx1 (complexin 1): Cplx1<tm2Bros>/Cplx1<tm2Bros> PMID:19553439
- Stx1b (syntaxin 1B): Stx1b<tm1Tmis>/Stx1b<tm1Tmis> PMID:24587181
- Agrn (agrin): Agrn<tm1Jrs>/Agrn<tm1Jrs> PMID:12221070
- Rims1 (regulating synaptic membrane exocytosis 1): Rims1<tm1Sud>/Rims1<tm1Sud> PMID:19074017; Rims1<tm3.1Sud>/Rims1<tm3.1Sud> PMID:19074017
- Rln3 (relaxin 3): Rln3<tm1Mast>/Rln3<tm1Mast> PMID:21887138

Further genes annotated to more specific terms (1):
Mir501
